sensitive to formamide (part 1 of 3)
Schizosaccharomyces pombe, PomBase single-locus phenotype annotations

A phenotype observed in the vegetative growth phase of the life cycle in which cells show increased sensitivity to formamide. Cells stop growing (and may die) at a concentration of formamide that allows wild type cells to grow.

Identifier: FYPO:0000785
Synonyms: hypersensitive to formamide; sensitive to formamide during vegetative growth
Parent terms: is a increased sensitivity to chemical during vegetative growth

Genes whose perturbation gives this phenotype (898):
- set1: set1delta (deletion, cell growth assay) PMID:37787768
- ima1: ima1delta (deletion, cell growth assay) PMID:37787768
- wsp1 (actin assembly factor): wsp1delta (deletion, cell growth assay) PMID:37787768
- ypt7: ypt7delta (deletion, cell growth assay) PMID:37787768
- sfr1: sfr1delta (deletion, cell growth assay) PMID:37787768
- apl2: apl2delta (deletion, cell growth assay) PMID:37787768
- his2: his2delta (deletion, cell growth assay) PMID:37787768
- eos1: eos1delta (deletion, cell growth assay) PMID:37787768
- mti2 (translation initiation factor IF-2Mt): mti2delta (deletion, cell growth assay) PMID:37787768
- gsk3: gsk3delta (deletion, cell viability assay) PMID:34984977
- hsp104: hsp104delta (deletion, cell growth assay) PMID:34984977; hsp104delta (deletion, cell viability assay) PMID:34984977
- klp5: klp5delta (deletion, cell growth assay) PMID:37787768
- rad52: rad52delta (deletion, cell growth assay) PMID:37787768
- ade3 (phosphoribosylformylglycinamidine synthase Ade3): ade3delta (deletion, cell growth assay) PMID:37787768
- cid12: cid12delta (deletion, cell growth assay) PMID:37787768
- not2: not2delta (deletion, cell growth assay) PMID:37787768
- cgi121: cgi121delta (deletion, cell growth assay) PMID:37787768
- ilv3: ilv3delta (deletion, cell growth assay) PMID:37787768
- trm734: trm734delta (deletion, cell growth assay) PMID:37787768
- pdk1: pdk1delta (deletion, cell growth assay) PMID:37787768
- php2: php2delta (deletion, cell viability assay) PMID:34984977
- rps1002: rps1002delta (deletion, cell growth assay) PMID:37787768
- pep3: pep3delta (deletion, cell growth assay) PMID:37787768
- swd1: swd1delta (deletion, cell growth assay) PMID:37787768
- dad1: dad1delta (deletion, cell growth assay) PMID:37787768
- mmp1: mmp1delta (deletion, cell growth assay) PMID:37787768
- nbl1: nbl1delta (deletion, cell growth assay) PMID:37787768
- pub1: pub1delta (deletion, cell growth assay) PMID:37787768
- rpl2002: rpl2002delta (deletion, cell growth assay) PMID:37787768
- SPOM_SPAC1071.09C (putative DNAJC9 family protein): djc9delta (deletion, cell growth assay) PMID:34984977
- kpa1: kpa1delta (deletion, cell growth assay) PMID:37787768
- yta12: yta12delta (deletion, cell growth assay) PMID:37787768
- nap1: nap1delta (deletion, cell growth assay) PMID:37787768
- rcf2: rcf2delta (deletion, cell growth assay) PMID:37787768
- dph6: dph6delta (deletion, cell growth assay) PMID:37787768
- coq9: coq9delta (deletion, cell growth assay) PMID:37787768
- mpn1 (3'-5'-RNA exonuclease Mpn1): mpn1delta (deletion, cell growth assay) PMID:37787768
- cyp9: cyp9delta (deletion, cell growth assay) PMID:37787768
- SPOM_SPBC18E5.10: SPBC18E5.10delta (deletion, cell growth assay) PMID:37787768
- psd1: psd1delta (deletion, cell growth assay) PMID:37787768
- leu5 (coenzyme A transporter): leu5delta (deletion, cell growth assay) PMID:37787768
- yar1 (ribosome biogenesis protein Yar1): yar1delta (deletion, cell growth assay) PMID:37787768
- lsk1: lsk1delta (deletion, cell growth assay) PMID:37787768
- mcp6: mcp6delta (deletion, cell growth assay) PMID:37787768
- rrp2: rrp2delta (deletion, cell growth assay) PMID:37787768
- gcn5: gcn5delta (deletion, cell growth assay) PMID:37787768
- nur1: nur1delta (deletion, cell growth assay) PMID:37787768
- dsc3: dsc3delta (deletion, cell growth assay) PMID:29162938
- SPOM_SPNCRNA.189: SPNCRNA.189delta (deletion, cell viability assay) PMID:34984977
- new14: new14delta (deletion, cell growth assay) PMID:37787768
- SPOM_SPBC557.02C: SPBC557.02cdelta (deletion, cell growth assay) PMID:37787768
- met6: met6delta (deletion, cell growth assay) PMID:37787768
- dph2: dph2delta (deletion, cell growth assay) PMID:37787768
- mad1: mad1delta (deletion, cell growth assay) PMID:37787768
- rga7: rga7delta (deletion, cell growth assay) PMID:37787768
- cys2: cys2delta (deletion, cell growth assay) PMID:37787768
- vps901: vps901delta (deletion, cell growth assay) PMID:37787768
- cdt2: cdt2delta (deletion, cell growth assay) PMID:37787768
- mtx1: mtx1delta (deletion, cell growth assay) PMID:37787768
- ppk6: ppk6delta (deletion, cell growth assay) PMID:37787768
- aps1: aps1delta (deletion, cell growth assay) PMID:37787768
- rhp23: rhp23delta (deletion, cell growth assay) PMID:37787768
- lcp1: lcp1delta (deletion, cell growth assay) PMID:37787768
- rpl1602: rpl1602delta (deletion, cell growth assay) PMID:37787768
- utp502: utp502delta (deletion, cell growth assay) PMID:37787768
- rxt2 (Clr6 and Rpd3L histone deacetylase complex subunit Rxt2): rxt2delta (deletion, cell growth assay) PMID:37787768
- cox17: cox17delta (deletion, cell growth assay) PMID:37787768
- SPOM_SPAC7D4.12C: SPAC7D4.12cdelta (deletion, cell growth assay) PMID:37787768
- vps11: vps11delta (deletion, cell growth assay) PMID:37787768
- rep2: rep2delta (deletion, cell growth assay) PMID:37787768
- spc34: spc34delta (deletion, cell growth assay) PMID:37787768
- rpp103: rpp103delta (deletion, cell growth assay) PMID:37787768
- gpd1: gpd1delta (deletion, cell growth assay) PMID:34984977; gpd1delta (deletion, cell growth assay) PMID:37787768
- mix17: mix17delta (deletion, cell growth assay) PMID:37787768
- ssr4: ssr4delta (deletion, cell growth assay) PMID:37787768
- rps2201: rps2201delta (deletion, cell growth assay) PMID:37787768
- msc1: msc1delta (deletion, cell growth assay) PMID:37787768
- rpl39: rpl39delta (deletion, cell growth assay) PMID:37787768
- sdj1: sdj1delta (deletion, cell growth assay) PMID:37787768
- rpl901: rpl901delta (deletion, cell growth assay) PMID:37787768
- shd1: shd1delta (deletion, cell growth assay) PMID:34984977
- jac1: jac1delta (deletion, cell growth assay) PMID:37787768
- pat10: pat10delta (deletion, cell growth assay) PMID:37787768
- usp102: usp102delta (deletion, cell growth assay) PMID:37787768
- SPOM_SPBC1773.12: SPBC1773.12delta (deletion, cell growth assay) PMID:37787768
- nus1: nus1delta (deletion, cell growth assay) PMID:37787768
- cph1: cph1delta (deletion, cell growth assay) PMID:37787768
- vps5: vps5delta (deletion, cell growth assay) PMID:37787768
- mim1: mim1delta (deletion, cell growth assay) PMID:37787768
- lys4: lys4delta (deletion, cell growth assay) PMID:37787768
- rad31: rad31delta (deletion, cell growth assay) PMID:37787768
- eft201: eft201delta (deletion, cell growth assay) PMID:37787768
- SPOM_SPBC1685.17 (uncharacterized protein): SPBC1685.17delta (deletion, cell growth assay) PMID:37787768
- ldb1: ldb1delta (deletion, cell growth assay) PMID:37787768
- rpl3202: rpl3202delta (deletion, cell growth assay) PMID:34984977; rpl3202delta (deletion, cell growth assay) PMID:37787768
- ksp1: ksp1delta (deletion, cell viability assay) PMID:34984977
- SPOM_SPCC757.13: SPCC757.13delta (deletion, cell growth assay) PMID:37787768
- tif310: tif310delta (deletion, cell growth assay) PMID:34984977
- sir1: sir1delta (deletion, cell growth assay) PMID:37787768
- pxl1: pxl1delta (deletion, cell growth assay) PMID:37787768
- SPOM_SPAC1093.07: SPAC1093.07delta (deletion, cell growth assay) PMID:37787768
- atf1: atf1delta (deletion, cell growth assay) PMID:37787768
- saf5: saf5delta (deletion, cell growth assay) PMID:37787768
- tah18: tah18delta (deletion, cell growth assay) PMID:37787768
- pus7: pus7delta (deletion, cell growth assay) PMID:37787768
- phx1: phx1delta (deletion, cell viability assay) PMID:34984977
- SPOM_SPAC1F12.06C: SPAC1F12.06cdelta (deletion, cell growth assay) PMID:37787768
- myo1 (myosin I myo1): myo1delta (deletion, cell growth assay) PMID:37787768
- mmp2: mmp2delta (deletion, cell growth assay) PMID:37787768
- vps35: vps35delta (deletion, cell growth assay) PMID:37787768
- snz1: snz1delta (deletion, cell growth assay) PMID:37787768
- prp11: prp11-1 (unknown, Not assayed or wild type, cell growth assay) PMID:29162938
- rsv1: rsv1delta (deletion, cell growth assay) PMID:37787768
- ppr4: ppr4delta (deletion, cell viability assay) PMID:34984977
- sro7 (Lgl family protein): sro7delta (deletion, cell growth assay) PMID:37787768
- adh1: adh1delta (deletion, cell growth assay) PMID:34984977; adh1delta (deletion, cell growth assay) PMID:37787768
- SPOM_SPAP27G11.14C: SPAP27G11.14cdelta (deletion, cell growth assay) PMID:37787768
- frg1 (FRG1 family mRNA-processing protein): frg1delta (deletion, cell growth assay) PMID:37787768
- sen1: sen1delta (deletion, cell growth assay) PMID:37787768
- mkt1: mkt1delta (deletion, cell growth assay) PMID:37787768
- vps66: vps66delta (deletion, cell growth assay) PMID:37787768
- ptc2: ptc2delta (deletion, cell growth assay) PMID:37787768
- atd1: atd1delta (deletion, cell growth assay) PMID:37787768
- ppa2: ppa2delta (deletion, cell growth assay) PMID:37787768
- SPOM_SPAC694.04C: myg1delta (deletion, cell growth assay) PMID:34984977; myg1delta (deletion, cell viability assay) PMID:34984977; myg1delta (deletion, cell growth assay) PMID:37787768
- ctf8: ctf8delta (deletion, cell growth assay) PMID:37787768
- lem2: lem2delta (deletion, cell growth assay) PMID:37787768
- alm1: alm1delta (deletion, cell growth assay) PMID:37787768
- SPOM_SPBC21.03C: SPBC21.03cdelta (deletion, cell viability assay) PMID:34984977
- moe1: moe1delta (deletion, cell growth assay) PMID:34984977
- rho2: rho2delta (deletion, cell growth assay) PMID:34984977
- rpl2401: rpl2401delta (deletion, cell growth assay) PMID:37787768
- ade7: ade7delta (deletion, cell growth assay) PMID:37787768
- cys11: cys11delta (deletion, cell growth assay) PMID:37787768
- alg8 (dolichyl glucosyltransferase Alg8): alg8delta (deletion, cell growth assay) PMID:37787768
- top1: top1delta (deletion, cell growth assay) PMID:37787768
- prt1: prt1delta (deletion, cell growth assay) PMID:37787768
- mug95: mug95delta (deletion, cell growth assay) PMID:37787768
- mcp3: mcp3delta (deletion, cell growth assay) PMID:37787768
- rgp1: rgp1delta (deletion, cell growth assay) PMID:37787768
- bst1: bst1delta (deletion, cell growth assay) PMID:37787768
- SPNCRNA.5296: SPNCRNA.5296delta (deletion, cell growth assay) PMID:34984977
- acp2: acp2delta (deletion, cell growth assay) PMID:37787768
- rox3: rox3delta (deletion, cell growth assay) PMID:37787768
- ilv1: ilv1delta (deletion, cell growth assay) PMID:37787768
- pet1: pet1delta (deletion, cell growth assay) PMID:37787768
- flx1: flx1delta (deletion, cell growth assay) PMID:37787768
- uba42: uba42delta (deletion, cell growth assay) PMID:37787768
- rpl2802: rpl2802delta (deletion, cell growth assay) PMID:37787768
- ppr7: ppr7delta (deletion, cell growth assay) PMID:37787768
- hpz2: hpz2delta (deletion, cell growth assay) PMID:37787768; hpz2delta (deletion, cell growth assay) PMID:29162938
- syt22 (guanyl-nucleotide exchange factor): syt22delta (deletion, cell growth assay) PMID:37787768
- SPOM_SPAC1F7.10: SPAC1F7.10delta (deletion, cell growth assay) PMID:37787768
- mde7: mde7delta (deletion, cell growth assay) PMID:37787768
- cuf1: cuf1delta (deletion, cell growth assay) PMID:37787768
- erd1: erd1delta (deletion, cell growth assay) PMID:37787768
- rpl1601: rpl1601delta (deletion, cell growth assay) PMID:37787768
- rps101: rps101delta (deletion, cell growth assay) PMID:37787768
- sec28: sec28delta (deletion, cell growth assay) PMID:37787768
- atp16: atp16delta (deletion, cell growth assay) PMID:37787768
- fim1: fim1delta (deletion, cell growth assay) PMID:37787768
- ura2: ura2delta (deletion, cell growth assay) PMID:37787768
- tdh1: tdh1delta (deletion, cell growth assay) PMID:37787768
- rpl15: rpl15delta (deletion, cell growth assay) PMID:37787768
- elp3: elp3delta (deletion, cell growth assay) PMID:34984977; elp3delta (deletion, cell growth assay) PMID:37787768
- hip3: hip3delta (deletion, cell growth assay) PMID:37787768
- etr1: etr1delta (deletion, cell growth assay) PMID:37787768
- pmk1: pmk1delta (deletion, cell growth assay) PMID:37787768
- swi6: swi6delta (deletion, cell growth assay) PMID:37787768
- tim18: sdh4delta (deletion, cell growth assay) PMID:29162938
- rpl2001: rpl2001delta (deletion, cell growth assay) PMID:37787768
- atp10: atp10delta (deletion, cell growth assay) PMID:37787768
- sbh1: sbh1delta (deletion, cell growth assay) PMID:37787768
- imp1: imp1delta (deletion, cell growth assay) PMID:37787768
- rpl3601: rpl3601delta (deletion, cell growth assay) PMID:37787768
- sfh1: sfh1-7 (amino_acid_mutation, Not assayed or wild type, cell growth assay) PMID:30155942; sfh1-13 (amino_acid_mutation, Not assayed or wild type, cell growth assay) PMID:30155942; sfh1-12 (amino_acid_mutation, Not assayed or wild type, cell growth assay) PMID:30155942
- emp46: emp43delta (deletion, cell growth assay) PMID:37787768
- spn3: spn3delta (deletion, cell growth assay) PMID:37787768
- tos4: tos4delta (deletion, cell growth assay) PMID:37787768
- lat1: lat1delta (deletion, cell growth assay) PMID:37787768
- bud20 (zinc finger ribosome biogenesis protein): bud20delta (deletion, cell growth assay) PMID:37787768
- lsm1: lsm1delta (deletion, cell growth assay) PMID:37787768; lsm1delta (deletion, cell growth assay) PMID:29162938
- met8: met8delta (deletion, cell growth assay) PMID:37787768
- ppr8: ppr8delta (deletion, cell growth assay) PMID:37787768
- rpl3602: rpl3602delta (deletion, cell growth assay) PMID:37787768
- asc1: asc1delta (deletion, cell growth assay) PMID:37787768
- dcw1: dcw1delta (deletion, cell growth assay) PMID:37787768
- ccq1: ccq1delta (deletion, cell growth assay) PMID:37787768
- rex1: rex1delta (deletion, cell growth assay) PMID:37787768
- nce103: nce103delta (deletion, cell growth assay) PMID:37787768
- pof12: pof12delta (deletion, cell growth assay) PMID:37787768
- sua1: sua1delta (deletion, cell growth assay) PMID:37787768
- meu29: meu29delta (deletion, cell growth assay) PMID:37787768
- epr1: epr1delta (deletion, cell growth assay) PMID:37787768
- his3: his3delta (deletion, cell growth assay) PMID:37787768
- bdf2: bdf2delta (deletion, cell growth assay) PMID:37787768
- SPOM_SPBC1604.04: SPBC1604.04delta (deletion, cell growth assay) PMID:37787768
- ght8: ght8delta (deletion, cell growth assay) PMID:37787768
- rga4: rga4delta (deletion, cell growth assay) PMID:37787768
- SPOM_SPBCPT2R1.03: SPBCPT2R1.03delta (deletion, cell growth assay) PMID:37787768
- SPOM_SPAC8E11.05C: laa2delta (deletion, cell growth assay) PMID:37787768
- SPOM_SPAC869.03C: SPAC869.03cdelta (deletion, cell growth assay) PMID:37787768; SPAC869.03cdelta (deletion, cell growth assay) PMID:29162938
- emc6: emc6delta (deletion, cell growth assay) PMID:37787768
- efc25: efc25delta (deletion, cell growth assay) PMID:37787768
- elp2: elp2delta (deletion, cell growth assay) PMID:37787768
- mme1: mme1delta (deletion, cell growth assay) PMID:37787768
- erd2: erd2delta (deletion, cell growth assay) PMID:37787768
- mag1: mag1delta (deletion, cell growth assay) PMID:37787768
- arp9: arp9delta (deletion, cell growth assay) PMID:18622392
- ddb1: ddb1delta (deletion, cell growth assay) PMID:37787768
- loz1: loz1delta (deletion, cell growth assay) PMID:37787768
- arg6: arg6delta (deletion, cell growth assay) PMID:37787768
- ani1: ani1delta (deletion, cell growth assay) PMID:37787768
- spe1: spe1delta (deletion, cell growth assay) PMID:37787768
- prl9: prl9delta (deletion, cell viability assay) PMID:34984977
- SPOM_SPBC83.12: SPBC83.12delta (deletion, cell growth assay) PMID:29162938
- spn1 (septin Spn1): spn1delta (deletion, cell growth assay) PMID:37787768
- wis2: wis2delta (deletion, cell growth assay) PMID:37787768
- SPOM_SPCC4G3.12C: SPCC4G3.12cdelta (deletion, cell growth assay) PMID:37787768
- rps1602: rps1602delta (deletion, cell growth assay) PMID:37787768
- rhp7: rhp7delta (deletion, cell growth assay) PMID:37787768
- ubr1: ubr1delta (deletion, cell growth assay) PMID:37787768
- mcl1 (DNA polymerase alpha accessory factor Mcl1): mcl1delta (deletion, cell growth assay) PMID:29162938
- rpp202: rpp202delta (deletion, cell growth assay) PMID:37787768
- SPOM_SPBC1A4.04: SPBC1A4.04delta (deletion, cell growth assay) PMID:37787768
- pfl8: pfl8delta (deletion, cell viability assay) PMID:34984977
- tls1: tls1delta (deletion, cell growth assay) PMID:37787768
- pro2: pro2delta (deletion, cell growth assay) PMID:37787768
- coq8: coq8delta (deletion, cell growth assay) PMID:37787768
- mek1 (meiosis-specific serine/threonine protein kinase): mek1delta (deletion, cell growth assay) PMID:37787768
- pos5: pos5delta (deletion, cell growth assay) PMID:37787768
- par1: par1delta (deletion, cell growth assay) PMID:34984977
- SPOM_SPBC23G7.14: SPBC23G7.14delta (deletion, cell growth assay) PMID:37787768
- gcs1: gcs1delta (deletion, cell growth assay) PMID:37787768
- tps3: tps3delta (deletion, cell growth assay) PMID:34984977
- SPOM_SPAC8F11.08C: SPAC8F11.08cdelta (deletion, cell growth assay) PMID:37787768
- mub1: mub1delta (deletion, cell growth assay) PMID:37787768
- tyw1: tyw1delta (deletion, cell viability assay) PMID:34984977
- mhf2 (FANCM-MHF complex subunit Mhf2): mhf2delta (deletion, cell growth assay) PMID:37787768
- vps41: vps41delta (deletion, cell growth assay) PMID:37787768
- leo1: leo1delta (deletion, cell growth assay) PMID:37787768
- rdp1: rdp1delta (deletion, cell growth assay) PMID:37787768
- swi10: swi10delta (deletion, cell growth assay) PMID:37787768
- pdc201: pdc201delta (deletion, cell growth assay) PMID:34984977
- chr4: chr4delta (deletion, cell growth assay) PMID:37787768
- ssp1 (calcium/calmodulin-dependent (CaMKK) protein kinase Ssp1): ssp1delta (deletion, cell growth assay) PMID:29162938
- rad16: rad16delta (deletion, cell growth assay) PMID:37787768
- rpb9: rpb9delta (deletion, cell growth assay) PMID:37787768
- prp3: prp3-ts (unknown, Not assayed or wild type, cell growth assay) PMID:29162938
- osh41: osh41delta (deletion, cell growth assay) PMID:37787768
- spn4: spn4delta (deletion, cell growth assay) PMID:37787768
- prz1: prz1delta (deletion, cell growth assay) PMID:37787768
- trm2: trm2delta (deletion, cell growth assay) PMID:37787768
- rpa12: rpa12delta (deletion, cell growth assay) PMID:37787768
- bud32: bud32delta (deletion, cell growth assay) PMID:37787768
- rps2802: rps2802delta (deletion, cell growth assay) PMID:37787768
- irc6 (recombination protein Irc6): irc6delta (deletion, cell growth assay) PMID:37787768
- rps23: rps23delta (deletion, cell growth assay) PMID:37787768
- ips1 (GIDA family tRNA uridine 5-carboxymethylaminomethyl modification enzyme): ips1delta (deletion, cell growth assay) PMID:37787768
- fyv7: fyv7delta (deletion, cell growth assay) PMID:29162938
- trm82: trm82delta (deletion, cell growth assay) PMID:37787768
- nas6: nas6delta (deletion, cell growth assay) PMID:37787768
- nem1: nem1delta (deletion, cell growth assay) PMID:37787768
- yox1: yox1delta (deletion, cell growth assay) PMID:37787768
- gsf1: gsf1delta (deletion, cell growth assay) PMID:37787768
- SPOM_SPCC825.01 (ATP-binding cassette protein): SPCC825.01delta (deletion, cell growth assay) PMID:37787768
- rps1101 (40S ribosomal protein uS17): rps1101delta (deletion, cell growth assay) PMID:37787768
- mkh1: mkh1delta (deletion, cell growth assay) PMID:37787768
- pib2: pib2delta (deletion, cell viability assay) PMID:34984977
- sgf29: sgf29delta (deletion, cell growth assay) PMID:37787768
- ace2: ace2delta (deletion, cell growth assay) PMID:37787768
- mhf1: mhf1delta (deletion, cell growth assay) PMID:37787768
- fmc1: fmc1delta (deletion, cell growth assay) PMID:37787768
- SPOM_SPBPB10D8.04C: ssu1delta (deletion, cell growth assay) PMID:37787768
- tma23: tma23delta (deletion, cell growth assay) PMID:37787768
- agn1: agn1delta (deletion, cell growth assay) PMID:37787768
- cwf15: cwf15-32 (unknown, Not assayed or wild type, cell growth assay) PMID:29162938
- ckb1: ckb1delta (deletion, cell growth assay) PMID:37787768
- tom5: tom5delta (deletion, cell growth assay) PMID:37787768
- rog1: rog1delta (deletion, cell growth assay) PMID:37787768
- new20: new20delta (deletion, cell growth assay) PMID:37787768
- isu1: isu1delta (deletion, cell growth assay) PMID:37787768
- swi3: swi3delta (deletion, cell growth assay) PMID:37787768
- tor1: tor1delta (deletion, cell growth assay) PMID:34984977; tor1delta (deletion, cell growth assay) PMID:37787768
- rpa34: rpa34delta (deletion, cell growth assay) PMID:37787768
- arp5: arp5delta (deletion, cell growth assay) PMID:37787768
- rad26 (ATR checkpoint kinase regulatory subunit Rad26): rad26delta (deletion, cell growth assay) PMID:37787768
- vas2: vas2delta (deletion, cell growth assay) PMID:37787768
- int6: int6delta (deletion, cell growth assay) PMID:34984977; int6delta (deletion, cell growth assay) PMID:37787768
- gsa1: gsa1delta (deletion, cell growth assay) PMID:37787768
- atp17: atp17delta (deletion, cell growth assay) PMID:37787768
- paf1: paf1delta (deletion, cell growth assay) PMID:37787768
- res2: res2delta (deletion, cell growth assay) PMID:37787768
- hhy1: hhy1delta (deletion, cell growth assay) PMID:37787768
- sck2: sck2delta (deletion, cell viability assay) PMID:34984977
- ase1: ase1delta (deletion, cell growth assay) PMID:37787768
- dis2: dis2delta (deletion, cell growth assay) PMID:37787768
- dcd1: dcd1delta (deletion, cell growth assay) PMID:37787768
- spc1: spc1delta (deletion, cell growth assay) PMID:37787768
- new25 (protein new25): new25delta (deletion, cell growth assay) PMID:37787768
- met11: met11delta (deletion, cell growth assay) PMID:37787768
- mug30: mug30delta (deletion, cell growth assay) PMID:37787768
